Transcription factor: Ebf1 (early B cell factor 1) (part 4 of 4)
Species: Mus musculus
Database: UniBind robust binding sites
Method: ChIP-seq peaks with a well-placed motif match, within 1000 bases of a transcription start site; from most of the collection's experiments

Genes with a site, most supported first, continued:
Slc66a3, Odc1, Hpcal1, Ywhaq, Gm4419, Rrm2, Rnaseh1, Bcap29, F730043M19Rik, Tspan13, Gm34809, Arl4a, Arl4aos, Dock4, Zfp277, Gm47096, Gm48181, Nubpl, ENSMUSG00000064663, Mettl28, Srp54a, Gm527, Klhl28, Togaram1, Fancm,
Gm47870, Gm47454, Gm15571, Klhdc2, Sav1, Frmd6, ENSMUSG00000113900, Actr10, Psma3, Arid4a, 3110056K07Rik, Timm9, Dact1, Prkch, Gm11042, ENSMUSG00000113031, Rab15, Fut8, ENSMUSG00000112150, Atp6v1d, Eif2s1, Tmem229b, Plekhh1, ENSMUSG00000112545, Galnt16,
Gm26796, Srsf5, ENSMUSG00000112880, Map3k9, ENSMUSG00000113303, ENSMUSG00000084705, Zfyve1, Mideas, Rnf113a2, Isca2, Npc2, Rps6kl1, Gm47817, ENSMUSG00000113940, Flvcr2, Cipc, ENSMUSG00000080443, 4930473H19Rik, Gm18388, Gm18621, Gm26839, Psmc1, Dglucy, Ccdc88c, Ppp4r3a,
D130020L05Rik, Trip11, ENSMUSG00000093579, Gm47166, Fam181a, Asb2, Ddx24, Gm32635, Eml1, Ppp2r5c, Gm26912, Gm48248, Klc1, Ppp1r13b, Adss1, ENSMUSG00000103898, Clba1, Btbd6, Crip2, ENSMUSG00000103297, ENSMUSG00000102301, Ighv1-47, ENSMUSG00000094198, Ighv1-64, ENSMUSG00000106420,
Esyt2, Larp4b, Gm47405, Mtr, Gm18262, AW209491, Rala, ENSMUSG00000113528, Amph, Trgv5, ENSMUSG00000105715, Gm18131, Epdr1, Trim27, Pgbd1, Or2b6, Abt1, C230035I16Rik, H2bc6, ENSMUSG00000080741, Scgn, Aldh5a1, ENSMUSG00000086448, Sox4, Serpinb1c,
Serpinb9, Ripk1, Serpinb6a, Tubb2a, Psmg4, Slc22a23, Gm15908, ENSMUSG00000113770, Gm26395, ENSMUSG00000114665, Gm40915, Dsp, ENSMUSG00000103789, Gm47067, Smim13, Gm48571, Tmem170b, Gm37698, Phactr1, Nol7, 5033430I15Rik, Atxn1, Kif13a, Ippk, Spin1,
Sema4d, Gm48190, 4921525O09Rik, Auh, Ror2, Uimc1, Rgs14, Txndc15, Smad5, ENSMUSG00000098328, ENSMUSG00000098614, ENSMUSG00000098732, Smim32, Idnk, Gm48295, ENSMUSG00000114208, Gm34354, Gm47360, Naa35, Gm46419, ENSMUSG00000061330, Fbp1, Ercc6l2, ENSMUSG00000110393, Ptdss1,
Mterf3, Zfp595, Zfp87, Gm26965, 9430065F17Rik, Gm48816, Med10, Gm8062, Cep72, Cast, Ell2, ENSMUSG00000114125, Vcan, Zfyve16, Homer1, Arsb, Gm47210, Scamp1, Tbca, Zbed3, Enc1, Foxd1, Gm47057, ENSMUSG00000114282, Gm47158,
ENSMUSG00000103545, Smn1, Naip1, Gtf2h2, Marveld2, ENSMUSG00000091906, Mast4, Srek1, Erbin, Dimt1, AI197445, Elovl7, ENSMUSG00000098836, Pde4d, Plk2, Gm15286, Map3k1, Slc38a9, Mocs2, Pelo, Gm10734, Gm10732, Hmgcs1, Kctd6, Cfap20dc,
4930455B14Rik, ENSMUSG00000089785, Psmd6, Gm48163, Thrb, Gm48321, Gm48395, Sec24c, Comtd1, A430057M04Rik, ENSMUSG00000098542, Mir3075, Ppif, Pde12, ENSMUSG00000096052, Mir7672, Appl1, Ccdc66, Gm18398, Il17rb, Chdh, Gm18072, Mustn1, Uqcc5, Hacl1,
Btd, Gm49387, Ankrd28, Ogdhl, Anxa8, Gm49129, Shld2, Mmrn2, Ghitm, Prxl2a, ENSMUSG00000114196, Ddhd1, Mir5131, Gm49307, Gm45192, Tep1, Gm26782, Slc39a2, Trdv4, Trdj1, Trdd2, Traj44, Traj43, Traj1, Dad1,
Abhd4, Mrpl52, Cdh24, Gm17606, ENSMUSG00000040840, Homez, Bcl2l2, Gm20521, Slc22a17, Thtpa, Ap1g2, Ipo4, Rabggta, Dhrs1, Nop9, Adcy4, Cbln3, Parp4, Cryl1, Il17d, Xpo4, Gm26440, Gm20430, Ska3, Mrpl57,
Micu2, ENSMUSG00000097303, Rcbtb1, Phf11d, Gm37820, Fam124a, Ints6, Fdft1, Gata4, Blk, Mtmr9, Extl3, Pbk, Esco2, 1700120O09Rik, Nefm, Hr, Gm4606, Sucla2, Slc25a30, ENSMUSG00000115092, Ccdc122, Lacc1, Enox1, Dnajc15,
Zfp957, Kbtbd7, Sugt1, Gm9275, Gm18074, Gm41230, Klf12, Uchl3, Gm49269, Mir5130, Kctd12, Slain1, ENSMUSG00000093192, Gm23669, Uggt2, Gm16835, Hs6st3, ENSMUSG00000085133, Dock9, Gm5089, Osmr, Nipbl, ENSMUSG00000078850, Gm49250, Lmbrd2,
Skp2, Capsl, ENSMUSG00000115441, ENSMUSG00000115594, Mir7212, Gm23327, Gm24554, Marchf6, Sema5a, Snhg18, Tspyl5, Laptm4b, Matn2, Zfp706, Gm26766, Gm49312, Gm49314, Atp6v1c1, Ebag9, Sybu, ENSMUSG00000060530, Ccn3, Tbc1d31, Ntaq1, Fbxo32,
Gm15943, Washc5, Nsmce2, Trib1, ENSMUSG00000098308, Ccn4, Ago2, Arc, 4933427E11Rik, ENSMUSG00000116380, ENSMUSG00000099034, Zc3h3, Mroh6, Gfus, Ccdc166, Iqank1, BC024139, Fbxl6, Slc52a2, Tonsl, Gpt, Gm17271, Gm35933, Mb, Foxred2,
Eif3d, Elfn2, Mfng, Card10, Micall1, Gm10863, Cby1, ENSMUSG00000116125, Grap2, A430088P11Rik, 4930483J18Rik, Rangap1, Tob2, Csdc2, Pmm1, Srebf2, Tnfrsf13c, Gm49503, Cenpm, Smdt1, Naga, Gm20324, Nfam1, Cyb5r3, Gm49463,
Pacsin2, Scube1, Rtl6, Mir1249, Mirlet7b, Mirlet7c-2, Trmu, Gm49548, ENSMUSG00000116171, ENSMUSG00000064631, Pim3, Ppp6r2, Adm2, C230037L18Rik, Arsa, Prickle1, Scaf11, Slc38a2, Gm38144, Slc38a4, Tmem106c, Ccdc184, Drc2, Arf3, Gm49437,
ENSMUSG00000116506, Tuba1c, Prpf40b, Bcdin3d, Gm25897, Atf1, Bin2, Fignl2, AU021063, Tamalin, A330009N23Rik, Spryd3, Slc61a1, Espl1, Gm49479, Gm49480, Pcbp2, Mir688, Nlrc3, Glis2, Dnaja3, Ubald1, Gm42477, Tekt5, Nubp1,
Litaf, Snn, Snx29, Gm15897, Ercc4, Rrn3, ENSMUSG00000098652, Abcc1, Prkdc, Mcm4, Dnm1l, Ypel1, Ccdc116, Ydjc, Slc25a1, Vpreb1b, Dgcr6, Mir6366, Gnb1l, Rtl10, Cdc45, Ufd1, Parl, Abcc5, Fam131a,
Ephb3, Fgf12, Fam43a, ENSMUSG00000116581, ENSMUSG00000116793, Gm26419, Pak2, Smbd1, Gm23916, Zfp148, Hacd2, ENSMUSG00000116840, Sec22a, Kpna1, ENSMUSG00000086324, Gm25903, Iqcb1, Fstl1, Arhgap31, Tagln3, Nectin3, Retnlb, Ift57, Bbx, 4930542D17Rik,
ENSMUSG00000022639, Gm8900, Trmt10c, Senp7, Filip1l, 4930453N24Rik, ENSMUSG00000045178, Usp25, Cxadr, Krtap24-1, Paxbp1, 4931406G06Rik, Olig2, Olig1, ENSMUSG00000116608, 1810053B23Rik, Dop1b, Dyrk1a, Mx2, Tmprss2, Zbtb21, Gm49797, Arid1b, Gm15599, Dynlt1a,
Sft2d1, 4930506C21Rik, Gm49987, Pde10a, Prkn, Pacrg, Sod2, Tcte2, Afdn, Gm49936, Chd1, BC002059, Zfp948, Zfp40, Cldn9, Grep1, Kremen2, Gm15947, Tedc2, E4f1, Rab26, ENSMUSG00000117423, Rnf151, Rps2, Snora64,
Snora78, ENSMUSG00000090101, Ndufb10, Nme3, Sox8, Cerox1, Chtf18, Rpusd1, Ciao3, Fbxl16, Jmjd8, Stub1, Pgap6, Rgs11, Phf1, Rps10, ENSMUSG00000087387, Gm49804, Scube3, Rpl10a, Gm49889, Gm23887, Ppil1, Gm50068, Fgd2,
Mdga1, ENSMUSG00000086534, Ndufv3, ENSMUSG00000093323, Gm50455, ENSMUSG00000097305, Cyp4f39, ENSMUSG00000089189, BC051537, Gm50335, ENSMUSG00000082103, Btnl6, Gpsm3, Ehmt2, Neu1, Vars1, Mpig6b, Ly6g6c, Gm23442, Ddx39b, Cchcr1, Tcf19, Mdc1, ENSMUSG00000098716, Gnl1,
Prr3, H2-T25, ENSMUSG00000092457, Gabbr1, Or11a4, Or12d12, ENSMUSG00000117011, 1700071M16Rik, Rcan2, Enpp4, Tmem151b, Capn11, 1600014C23Rik, ENSMUSG00000117109, Mrps18a, Lrrc73, Ttbk1, Cul9, Srf, Mrpl2, Klc4, Mrps10, Tomm6, Tomm6os, Gm15556,
Trem2, Treml1, Lrfn2, Mocs1, Gm20540, Kif6, Dazl, Tbc1d5, Pot1b, Mydgf, Dpp9, Mir7b, A230051N06Rik, Fem1a, Ptprs, Acsbg2, Acsbg3, Crb3, Slc25a23, Gpr108, Man2a1, Ndufv2, Rab12, Zbtb14, Myl12b,
Myl12a, Gm49909, Spdya, Wdr43, ENSMUSG00000117637, Lbh, E330032C10Rik, Gm49883, Rasgrp3, Crim1, Heatr5b, Gpatch11, Hnrnpll, ENSMUSG00000117393, Thada, Lrpprc, Six3os1, ENSMUSG00000099332, Six2, Socs5, ENSMUSG00000117361, Foxn2, Bambi, Map3k8, 4833419F23Rik,
Gm50096, Jcad, Svil, Zeb1, ENSMUSG00000063087, ENSMUSG00000103138, Mpp7, Wac, ENSMUSG00000117505, Gm53018, Zfp521, Gm29992, Gm50097, Dsc2, Dsg2, Trappc8, Garem1, ENSMUSG00000096341, Mapre2, Ino80c, Galnt1, Fhod3, ENSMUSG00000054745, Tpgs2, AW554918,
Lims2, Bin1, ENSMUSG00000097413, Nme5, Etf1, ENSMUSG00000117727, Matr3, Pcdhgc4, ENSMUSG00000118056, Rnf14, Gm23205, Spry4, ENSMUSG00000118257, Arhgap26, Gm15334, ENSMUSG00000117674, Prelid2, Ppp2r2b, Pggt1b, Commd10, ENSMUSG00000117588, Sema6a, Srfbp1, Sncaip, Dctn4,
Cd74, Csf1r, Bvht, Grpel2, 1500015A07Rik, Sh3tc2, Txnl1, Wdr7, Gm22567, Impa2, Spire1, Cep192, 4930549G23Rik, Mex3c, Elac1, Smad2, Haus1, Pstpip2, Gm50209, Gm50290, Mbp, Zfp516, Cndp2, Timm21, Fbxo15,
Gm45871, Mrpl21, Ighmbp2, Gal, ENSMUSG00000024869, Gm16312, Nudt8, 4833408A19Rik, Tmem134, Aip, Tbc1d10c, Gm50230, Ssh3, Grk2, Ccs, Ccdc87, Dpp3, Rin1, Rela, Map3k11, Pcnx3, Gm50315, Ehbp1l1, Fam89b, Scyl1,
Capn1, Mrpl49, Fau, Snx15, Batf2, Majin, Cdc42bpg, Plcb3, Vegfb, Fermt3, Macrod1, Naa40, ENSMUSG00000099923, Stx5a, Bscl2, B3gat3, Eef1g, Asrgl1, ENSMUSG00000024658, Fads2, Myrf, Sdhaf2, Cpsf7, Or10v1, Osbp,
Or5a21, Gm15962, Zfand5, Gda, Entrep1, Pum3, Rfx3, ENSMUSG00000100075, Ak3, Cstf2t, Sgms1, Sgms1os1, Lipo5, Lipo3, ENSMUSG00000118513, Fgfbp3, Gm8717, Cyp2c52-ps, Sorbs1, Zfp518a, Mir8092, Blnk, Zdhhc16, Exosc1, Hoga1,
Golga7b, Mir3085, Loxl4, ENSMUSG00000118354, Dnmbp, Erlin1, Gm50337, Mrpl43, Twnk, Fgf8, Oga, Armh3, 4930505N22Rik, Nolc1, Fbxl15, Calhm2, Sfr1, Gsto1, ENSMUSG00000092966, Itprip, Smc3, Gm50402, Gpam, ENSMUSG00000118099, Afap1l2,
Gfra1, ENSMUSG00000110210, Emx2, Emx2os, Cacul1, ENSMUSG00000092655, Csf2ra, ENSMUSG00000081889, Prpf18, Optn, Gm13216, Camk1d, ENSMUSG00000025783, Taf3, ENSMUSG00000103570, Sfmbt2, Gm23877, Rsu1, Gm13270, Trdmt1, Hacd1, Gm13266, ENSMUSG00000087086, Gm13353, Msrb2,
Gpr158, Gm13327, Dph7, Nsmf, ENSMUSG00000092845, Rnf208, Ndor1, Fut7, Paxx, C8g, Fbxw5, Traf2, Edf1, Kcnt1, Tmem250, Qsox2, Abo, Gm23969, Rexo4, Dbhos, Gbgt1, Ak8, Spaca9, Cfap77, Slc27a4,
Set, Endog, Usp20, Eeig1, Fpgs, Ttc16, Ptrh1, Niban2, Gm13523, Angptl2, Gm38011, Mvb12b, Rabepk, Fbxw2, B3galt9, Rab14, Gm13589, Nek6, Rpl35, Cytip, Acvr1c, Pkp4, Ccdc148, Rbms1, Grb14,
Scn2a, Lrp2, Ppig, Gorasp2, Gm26558, Dcaf17, Mettl8, Dync1i2, Hat1, Rapgef4, ENSMUSG00000085439, Atf2, Lnpk, ENSMUSG00000087205, Dusp19, Timm10, Agbl2, Slc39a13, Acp2, ENSMUSG00000086206, Ambra1, Chst1, 4631405J19Rik, Prdm11, Trp53i11,
Gm10804, Ttc17, 2810002D19Rik, Caprin1, Pin1rt1, Rcn1, Elp4, Immp1l, Ccdc34, Katnbl1, Ryr3, Rasgrp1, Fsip1, Knl1, Rmdn3, Gchfr, Dll4, Gm14207, Gm25857, Stard9, Cdan1, Ccndbp1, Zscan29, Ckmt1, Pdia3,
Catsper2, Hypk, Sema6d, Myef2, Secisbp2l, Cops2, Galk2, Atp8b4, Trpm7, Ap4e1, Ncaph, Stard7, ENSMUSG00000103957, Acoxl, Snrpb, Fastkd5, Mavs, Prnp, Prn, Prnd, Gm14052, Gpcpd1, Crls1, Gm14104, Fermt1,
Tmx4, Pak5, ENSMUSG00000085127, Dtd1, Ralgapa2, Cd93, Napb, Apmap, Gm14142, Tmem74b, Slc52a3, Nrsn2, 1700030C14Rik, Cox4i2, ENSMUSG00000089898, Necab3, Zfp341, ENSMUSG00000097602, Eif2s2, Acss2, Mmp24os1, Uqcc1, Rbm39, Tgif2, 5730471H19Rik,
Dsn1, Manbal, Gm24411, 4933416E03Rik, Gm14223, Gm11449, ENSMUSG00000087129, Wfdc15a, Wfdc9, Spata25, Ctsa, Neurl2, Pltp, Pcif1, Elmo2, Slc13a3, ENSMUSG00000089145, Trp53rkb, Ddx27, Znfx1, Zfas1, Gm25878, ENSMUSG00000098430, B4galt5, Rnf114,
Spata2, Snai1, Nfatc2, Zfp64, Dok5, Rtf2, LOC118568483, Pck1, Stx16, Ctsz, Hrh3, Slco4a1, Arfgap1, Gmeb2, Zgpat, Arfrp1, Tcea2, E2f5, Sec62, ENSMUSG00000097786, Prkci, Zmat3, Pik3ca, Ndufb5, Mrpl47,
ENSMUSG00000102498, Pex5l, Atp11b, Ccna2, Hspa4l, Larp1b, ENSMUSG00000106000, D3Ertd751e, Sclt1, Gm5103, Gm38000, ENSMUSG00000104339, Exosc8, Alg5, Ccna1, 4931419H13Rik, Nbea, P2ry13, P2ry12, Ssr3, ENSMUSG00000048916, Gfm1, Rpl32-ps1, Nmd3, ENSMUSG00000085625,
Gm37025, Gm37855, Kirrel1, Etv3, Pear1, Mef2d, Paqr6, Sema4a, ENSMUSG00000093390, 1500004A13Rik, Msto1, Dpm3, Slc50a1, Kcnn3, Gm53012, Tpm3, Crtc2, Gm16048, Gm19739, Rorc, Pi4kb, ENSMUSG00000085956, Mir8099-1, Ensa, Mcl1,
Rprd2, Aph1a, ENSMUSG00000106640, Plekho1, Sf3b4, ENSMUSG00000097204, H2bc21, H2ac20, ENSMUSG00000095260, ENSMUSG00000094812, Ankrd34a, Pex11b, Gm42957, Nudt17, Chd1l, Gm43075, Prkab2, Gm42820, Ttf2, Cd101, Gm25009, Gm43066, Kcnd3, Kcnd3os, Ddx20,
Dram2, Cept1, Lrif1, Kcna2, ENSMUSG00000105872, Psma5, ENSMUSG00000085102, Sars1, Clcc1, Gm43097, Sass6, Trmt13, Ptbp2, Bcar3, Snora24, ENSMUSG00000104960, Ap1ar, Gm43653, Gm43210, Gm43524, Lef1, Cyp2u1, ENSMUSG00000097761, Sgms2, Npnt,
ENSMUSG00000105595, ENSMUSG00000097031, Slc39a8, H2az1, Selenof, Hs2st1, Odf2l, Mcoln2, Gng5, Rpf1, ENSMUSG00000048652, Negr1, ENSMUSG00000085084, Plag1, Chchd7, Gm11803, Tox, Dpy19l4, Ufl1, Aptx, ENSMUSG00000095871, Ube2r2, Kif24, Nudt2, Fam219a,
Dnai1, Gm12406, Cd72, Tpm2, Hint2, Or13c7b, Or13c7c, ENSMUSG00000102880, Pax5, Fbxo10, Dcaf10, Slc25a51, Gm12410, ENSMUSG00000087383, Anp32b, Plppr1, Gm26657, Elp1, Abitram, Dnajc25, ENSMUSG00000092345, Hsdl2, Slc31a2, Prpf4, Cdc26,
Alad, Akna, Gm23950, Tle1, C630043F03Rik, Frmd3, Cer1, Elavl2, Junos, Fggy, Gm12744, Ndc1, Cpt2, Podn, Shisal2a, Rab3b, 9630013D21Rik, Slc5a9, Foxd2, Foxd2os, Cmpk1, Nsun4, Lrrc41, Uqcrh, ENSMUSG00000082063,
Zswim5, Tmem53, Armh1, Atp6v0b, Ipo13, Ptprf, Ebna1bp2, Cfap57, P3h1, AU022252, Ccdc30, Ppcs, Zmynd12, Rimkla, Foxj3, Frg2f1, Slfnl1, Ctps1, Cited4, Rims3, ENSMUSG00000087307, Meaf6, Gm12932, Stk40, Trappc3,
5730409E04Rik, Zmym4, Sfpq, Nhsl3, Lck, Tmem39b, Ptp4a2, Pef1, Serinc2, ENSMUSG00000084869, Rcc1, Smpdl3b, ENSMUSG00000086850, Nudc, Dhdds, Gm13061, Crybg2, Cep85, Zfp593, Gm30191, Aunip, Runx3, Rcan3, Stpg1, Nipal3,
ENSMUSG00000083678, Fuca1, Pithd1, ENSMUSG00000059291, Id3, Asap3, Hnrnpr, Kdm1a, C1qc, Wnt4, Cdc42, Kif17, Pla2g2f, Pla2g5, Sdhb, Cplane2, Arhgef19, Gm13055, Fam131c, Dnajc16, Tmem51, Tmem51os1, Kazn, Pramel12, Vps13d,
ENSMUSG00000082779, Gm13135, Tardbp, ENSMUSG00000081086, Ctnnbip1, Gm24381, Clstn1, Spsb1, Gm13067, Gpr157, Gm53001, Rere, Errfi1, 1700045H11Rik, Gm9768, Nol9, Prxl2b, Pex10, Cfap74, Gnb1, Cdk11b, Gm16023, Atad3a, Atad3aos, 9430015G10Rik,
Cdk14, Cldn12, Steap2, Abcb1a, Cacna2d1, Gm43490, Gm29254, Ptpn12, Slc4a2, Agap3, ENSMUSG00000104190, Gm26648, ENSMUSG00000088842, Paxip1, 9530036O11Rik, ENSMUSG00000093302, Drc1, Ost4, Cad, Gm10463, Pisd, Ctbp1, Tmem129, Tacc3, Fgfr3,
Nelfa, Add1, Mir7036b, Htt, Rgs12, Adra2c, Trmt44, Htra3, Gm42506, Stx18, Clnk, Hs3st1, Nkx3-2, Bod1l, Lap3, Ncapg, 1600023N17Rik, ENSMUSG00000029089, Gm43318, Gm3519, Ccdc149, Gm43686, Pi4k2b, 5033403H07Rik, Gm45495,
Rell1, C030018K13Rik, Fam114a1, Mir574, Gm43628, Pds5a, 9130230L23Rik, Apbb2, Atp8a1, Gm5108, Nfxl1, ENSMUSG00000106735, Rasl11b, Gm15981, Gm43658, Exoc1, Srp72, Polr2b, Noa1, Epha5, Ugt2b36, Ugt2a2, Jchain, Utp3, Mob1b,
Cox18, Ankrd17, Gm9958, G3bp2, Enoph1, Hnrnpdl, Gpat3, ENSMUSG00000087611, Gm43272, Arhgap24, Gbp10, Tgfbr3, Rpl5, Dgkq, Idua, ENSMUSG00000106028, A430073D23Rik, Golga3, ENSMUSG00000086247, Gm15792, Galnt9, ENSMUSG00000099130, Mn1, C130026L21Rik, Tpst2,
Tfip11, Sart3, Iscu, Coro1c, Ssh1, Svop, Alkbh2, Myo1h, Trpv4, Gltp, Gm42789, Cox6a1, ENSMUSG00000107288, ENSMUSG00000094377, ENSMUSG00000096243, ENSMUSG00000086849, Bicdl1, Srrm4, ENSMUSG00000089248, Gm30657, Slc8b1, Drc10, Tpcn1, Dtx1, Acad12,
Gm43571, P2rx7, Denr, Ccdc62, Mir7032, Rilpl2, Gm42838, Dhx37, Gm43752, Gusb, Gm42896, Gm28616, Clip2, Gm42884, Gm43500, Mir7033, Por, Dtx2, Sh2b2, ENSMUSG00000098131, Trim56, Gm31160, ENSMUSG00000106190, Ufsp1, Mir8116,
Slc12a9, Zcwpw1, Azgp1, Zscan21, Cnpy4, Taf6, Adap1, Mir339, Elfn1, Mrm2, Nudt1, Chst12, Gna12, Ints15, Daglb, Usp42, Tecpr1, Gm43267, Bri3, Nptx2, Trrap, Kpna7, Cdk8, Rps10-ps4, Flt1,
Slc7a1, Uspl1, Mm2pr, Tex26, Stard13, Ppp1r9a, Slc25a13, Sem1, Samtor, Tes, Gm15473, Cav2, Capza2, ENSMUSG00000107127, Arf5, Hilpda, Tspan33, Klhdc10, Tmem209, Ssmem1, Gm13848, Gm43154, Gm14540, Tmem140, Cyren,
D630045J12Rik, Parp12, 4930599N23Rik, Slc37a3, Adck2, Dennd11, Or9a7, ENSMUSG00000102622, Trbv23, Ephb6, Zyx, Gm20730, Gm43883, Cul1, ENSMUSG00000052241, Gm6443, Zfp746, Rarres2, Repin1, Gm44965, Gimap5, Gimap3, Gm10242, Malsu1, Tra2a,
Ccdc126, Npy, Skap2, Gm44077, Hoxa10, Gm24355, Tax1bp1, Gm43966, Creb5, Nt5c3, Herc6, Gprin3, Gadd45a, E230016M11Rik, Serbp1, Igkv1-132, Igkv14-130, Igkv11-118, ENSMUSG00000091800, Igkv2-113, Igkv10-96, Igkv4-83, Igkv4-62, Igkv4-61, Igkv6-29,
Igkv3-10, Igkv3-5, Igkv3-3, Igkv3-2, Igkv3-1, Gm43906, Gm44175, Mat2a, Kcmf1, ENSMUSG00000107546, ENSMUSG00000107612, Gm44242, M1ap, ENSMUSG00000079511, Ccdc142, Mthfd2, Gm43890, Tex261, Paip2b, Exoc6b, Mir705, Rab11fip5, Tprkb, Nat8f1, Timcc,
Pcyox1, Tia1, Pcbp1, 1600020E01Rik, Anxa4, Gfpt1, Cnbp, ENSMUSG00000107798, Ruvbl1, Sec61a1, Gm44430, Tpra1, Gm44178, 4933427D06Rik, Plxna1, Chchd6, Gm45218, Gm45217, ENSMUSG00000108784, Nr2c2, Rbsn, Suclg2, ENSMUSG00000065017, Gm20696, Eif4e3,
Gxylt2, Ppp4r2, Rpl36-ps12, Sumf1, Itpr1, Gm44125, Thumpd3, Gm43868, Lhfpl4, Gm16161, Ttll3, Gm44200, Tatdn2, Sec13, Hrh1, Tamm41, Rpl32, Snora7a, Plxnd1, Gm29509, Bms1, Zfp248, Erc1, B4galnt3, Kdm5a,
1700072O05Rik, Gm44074, Atp6v1e1, Mical3, Gm15856, Slc6a12, Gm5112, Clstn3, Phb2, Emg1, Cops7a, ENSMUSG00000065765, Lpar5, ENSMUSG00000101162, Kcna1, ENSMUSG00000056771, Itfg2, Fkbp4, Gm10069, ENSMUSG00000098359, 2310001H17Rik, Gabarapl1, ENSMUSG00000097675, Gm45063, Gm44448,
Gm36582, Gm44140, Dera, Ccdc91, ENSMUSG00000072660, Nlrp12, Rps9, Syt5, Isoc2a, Nat14, Gm45069, Gm44587, Rps5, 1810019N24Rik, Zbtb45, Ube2m, Meis3, Ccdc9, Dact3, Ppp5c, Eml2, Mir330, ENSMUSG00000097266, Exoc3l2, Gemin7,
Relb, Clptm1, Tomm40, Lncob1, Cblc, Zfp109, Smg9, Erfl, Grik5, Zfp526, Megf8, 4732471J01Rik, ENSMUSG00000108518, Bckdha, Exosc5, Tmem91, Hnrnpul1, Shkbp1, Gm20479, Blvrb, Hipk4, Zfp607b, Zfp850, Nccrp1, Acp7,
Fbxo17, Mrps12, Sars2, Hnrnpl, Gm44702, Psmd8, Wdr87, Zfp940, Gm26554, Zfp14, Zfp82, Arhgap33, Gm29439, Fxyd5, Gm10640, Pdcd2l, Nudt19, ENSMUSG00000097509, ENSMUSG00000108334, Pop4, Gm28453, AW146154, Gm20449, Klk9, Spib,
Mir707, ENSMUSG00000109198, Scaf1, Pih1d1, Aldh16a1, Slc6a21, Bcat2, ENSMUSG00000110357, Cyth2, Gm45444, Abcc6, Sergef, Uevld, Tubgcp5, Gm44616, Atp10a, Trpm1, Mtmr10, Gm45212, Nsmce3, Tjp1, Snrpa1, Selenos, Gm45081, Asb7,
Lins1, ENSMUSG00000109329, Lrrc28, Ttc23, Gm44666, Gm37620, Gm30075, Mir7234, St8sia2, Sv2b, 1500012K07Rik, Gm44962, Aen, Abhd2, ENSMUSG00000108387, Ticrr, Ap3s2, ENSMUSG00000097699, Prc1, Hddc3, Blm, Pde8a, Ap3b2, Tm6sf1, Bnc1,
Efl1, Saxo2, Tmc3, Cemip, ENSMUSG00000092429, Gm44704, Crebzf, Gm45159, Gm45161, Dlg2, Ddias, Prcp, Aqp11, Capn5, ENSMUSG00000097749, Acer3, Dgat2, Coa4, Gm44648, ENSMUSG00000110301, Xntrpc, Rnf121, Xndc1, Stim1, Rrm1,
Or55b10, Or51f4-ps1, Or52h2, Trim3, Or2ag16, Gm44773, Ovch2, Or10a49, Stk33, 1700095J03Rik, Akip1, Ascl3, Gm9132, Sbf2, Zbed5-ps, Tead1, 4930543E12Rik, Copb1, ENSMUSG00000030664, Gm45153, Rps15a, Smg1, 4930583K01Rik, Knop1, Iqck,
Umod, Mosmo, ENSMUSG00000097343, Plk1, ENSMUSG00000086942, Gm44985, Rbbp6, ENSMUSG00000108452, Lcmt1, Gm44874, Rabep2, Eif3c, Gm25579, Doc2a, Ino80e, Hirip3, Prrt2, Maz, Mylpf, Tbc1d10b, Zfp553, Sephs2, Zfp764, Fbrs, Stx4a,
Kat8, Prss36, Armc5, Zfp696, ENSMUSG00000108608, Inpp5f, Chst15, Gm45240, 9430038I01Rik, Stk32c, Or6b13, Or13a19, Scgb1c1, C330022C24Rik, Pgghg, Rnh1, B230206H07Rik, Gatd1, Rplp2, Cracr2b, Tspan4, Dusp8, ENSMUSG00000109958, Prr33, Mrpl23,
Cd81, R74862, Ano1, Gm45181, Mrgprf, Arhgef18, Trappc5, Gm45231, Timm44, ENSMUSG00000108941, Arglu1, Mir7654, Gm44626, Abhd13, 4833411C07Rik, Irs2, ENSMUSG00000085573, Atp11a, ENSMUSG00000086770, Slc9d1, Dcun1d2, ENSMUSG00000107742, Agpat5, Gm22551, 6820431F20Rik,
Nek3, Smim19, Slc20a2, Ikbkb, Gins4, Adam9, Tm2d2, Tacc1, Nsd3, Plpp5, Ddhd2, Gm17484, Lsm1, Bag4, Thap1, ENSMUSG00000109603, ENSMUSG00000097776, Dusp26, Nrg1, Lonrf1, Vps37a, Cnot7, Slc7a2, Mtus1, Gm45658,
Cyp4v3, Vegfc, Hmgb2, Nek1, Palld, Gm45461, ENSMUSG00000109818, Klhl2, Lpl, Zfp964, Pbx4, Slc25a42, ENSMUSG00000109523, Uba52, Gdf15, Pgpep1, ENSMUSG00000020887, Ccdc124, Slc5a5, Mrpl34, Gtpbp3, Pgls, Jak3, Eps15l1, Gm45779,
Slc35e1, ENSMUSG00000097000, Med26, ENSMUSG00000074235, Nr3c2, Otud4, Gm45435, Gm9725, Usp38, Rnf150, Mgat4d, Ndufb7, Tecr, Dnajb1, Gipc1, Ptger1, Ddx39a, ENSMUSG00000084682, Adgrl1, ENSMUSG00000074215, Zswim4, Ier2, G430095P16Rik, Mast1, Rtbdn,
Hook2, Vps35, Orc6, Gm27207, Tox3, Gm45464, Gm45336, Herpud1, Gm15890, Ciapin1, Coq9, Katnb1, Kifc3, Usb1, Zfp319, Csnk2a2, Cnot1, Tk2, Cmtm3, Cmtm4, Terb1, Ces2h, Ces4a, Fhod1, Slc9a5,
Tppp3, Mir1966, Lcat, Slc12a4, Cdh3, Cog8, Nip7, Cyb5b, Zfhx3, Gm38042, ENSMUSG00000092821, Ist1, Fcsk, Aars1, Gan, Sdr42e1, Clmb, Mthfsd, ENSMUSG00000098109, Ca5a, Zc3h18, Il17c, Piezo1, Acsf3, Gm39271,
Gm45894, Tubb3, Afg3l1, ENSMUSG00000088632, Mir1967, Galnt2, Cog2, Fam89a, Fsaf1, Gnpat, Pcnx2, A730098A19Rik, Irf2bp2, Nrp1, Mir1903, Mir5618, Cep57, Sesn3, Amotl1, 1700012B09Rik, Med17, Slc36a4, Chordc1, Zfp26, Zfp846,
Icam1, Fdx2, Gm49373, Tyk2, S1pr5, Gm48303, Dnm2, Rgl3, Prkcsh, Odad3, Zfp653, Gm16845, Gm49318, Elof1, ENSMUSG00000111856, Pigyl, Zfp810, Gm47772, Dpy19l2, Septin7, Vps26b, Ncapd3, Gm48801, Adamts15, ENSMUSG00000097701,
St14, Gm38217, St3gal4, 4930581F22Rik, Ei24, Robo3, Msantd2, Siae, Tbrg1, Or8c16, Or8d2, Nectin1, A030010E16Rik, Gm20444, Nherf4, Dpagt1, Upk2, Ddx6, Gm3953, Dscaml1, 4833428L15Rik, Sidt2, A830035O19Rik, Apoa4, Gm31816,
Ncam1, Gm32742, Ddx10, Npat, Atm, Gm16124, Dnaja4, Crabp1, Ireb2, Etfa, ENSMUSG00000074284, Sin3a, ENSMUSG00000111380, Fam219b, ENSMUSG00000097445, Mir6385, Neo1, Pkm, Myo9a, Senp8, Uaca, Gm19208, Paqr5, Glce, Mir5133,
Rpl4, Zwilch, Dis3l, Dennd4a, Ints14, Igdcc3, Oaz2, Snx22, Snx1, Dapk2, Usp3, Mns1, Pygo1, Gm44503, Dnaaf4, Gm27233, Onecut1, Gm47723, Sack1b, 5730403I07Rik, Gm47789, Gclc, Gsta4, Eef1a1, Cd109,
Senp6, Htr1b, D430036J16Rik, Ttk, Rwdd2a, Pgm3, Me1, A330041J22Rik, Ctsh, ENSMUSG00000102406, Paqr9, Tfdp2, Rasa2, Pxylp1, Dbr1, Nck1, Nphp3, Gm33054, ENSMUSG00000086296, Mapkapk3, Gm9917, Mon1a, Ip6k1, 4930535L15Rik, Rnf123,
Usp19, Mir425, ENSMUSG00000092915, Mir191, Nckipsd, Col7a1, Cdc25a, Map4, Setd2, Myl3, Ccrl2, Ubp1, Susd5, Crtap, Cmtm6, Gpd1l, Ctdspl, Gm2415, Vill, Dlec1, Gm47320, Gorasp1, Ttc21a, Cx3cr1, Gm47064,
Trak1, Sec22c, Higd1a, ENSMUSG00000111079, Prickle3, Kcnd1, Pim2, Wdr13, Dynlt3, Rpgr, ENSMUSG00000088404, Atp6ap2, AA414768, Usp9x, Nyx, H2al1n, Araf, Gm25624, Dock11, Akap17b, Slc25a5, Rbmx2, Firre, Gm14607, ENSMUSG00000083683,
Mir351, Mir503, Mir503hg, Pabir2, Slc9a6, ENSMUSG00000105367, Cnga2, Cetn2, Nsdhl, Srpk3, Lage3, ENSMUSG00000015290, Slc10a3, ENSMUSG00000082244, Tbl1x, Pcyt1b, Klhl15, Ophn1, ENSMUSG00000083682, Slc7a3, Zmym3, Nono, Rtl5, Gm6285, ENSMUSG00000098455,
ENSMUSG00000083210, Rps6ka6, Gm14931, Gm7781, Gm14993, Slc25a53, Eif2c5l, Psmd10, Atg4a, Maged2, Fam120c, A230072E10Rik, Kdm5c, Ap1s2, Zrsr2, Gpm6b, Msl3
